# mmu-miR-544-3p

Organism: Mus musculus
Source: RegNetwork

Targets (468):
1700025G04Rik, 2210408I21Rik, 4930523C07Rik, 9330159F19Rik, AA986860, Aak1, Aard, Abcc12, Abi2, Abr, Abtb3, Acsm5, Adam10, Adam17, Adamts13, Adamts15, Adamts19, Adamts6, Adgrg6, Ado, Adora1, Aebp2, AI464131, Aip, Akap11,
Akap5, Akirin2, Amd2, Amer2, Ank2, Ankrd17, Ankrd63, Aopep, Ap2b1, Apoa2, Arf6, Arhgap17, Arhgap20, Armh3, Arpc2, Arpp19, Arpp21, Atf7ip, Atp11a, Atp1a1, Atp2a2, Atp2b1, AU022751, B3gat1, Bahcc1,
Bahd1, Bcl11a, Bcl11b, Bcl2a1b, Bcl2a1d, Bcl6, Bcorl1, Bin1, Birc6, Bmpr2, Bnc2, Bnip3l, Brap, Brd10, C1d, C1ra, Cacna1g, Cadm1, Camk2b, Camk2g, Camkv, Ccdc150, Ccdc43, Ccl19, Ccl7,
Ccny, Cd40lg, Cd47, Cdkn2aip, Cep19, Cfap157, Cfap161, Cgrrf1, Chpf, Cibar1, Cic, Cimap1c, Clasp1, Clasp2, Clec1b, Clspn, Cnot4, Cnot6, Cops2, Cpeb2, Crhbp, Csde1, Csnk2a1, Ctdp1, Ctdspl2,
Ctps1, Ctr9, Cul2, Cul4b, Cul5, Cxcl17, Cxxc4, Cyb561d1, Dapk1, Dazap2, Dcp1a, Dcp2, Dcx, Ddx5, Dennd10, Dip2c, Dis3, Dlat, Dlk1, Dnajb12, Dnajc1, Dnajc25, Doc2b, Dok4, Dpp10,
Dppa1, Dpy30, Dtx4, Dyrk1a, Ebf2, Echdc1, Efnb2, Elavl1, Emc4, Emg1, Eml4, Enkd1, Epha6, Erlin2, Etf1, Faf2, Fam98a, Fbxl14, Fbxo25, Fbxw22, Fcer1a, Fcho2, Fkbp5, Flrt1, Fmn1,
Foxn2, Foxo1, Frmd4a, Frs3, Fscn1, Fut9, Fxyd7, Gatad2a, Gcc1, Gjc1, Gkap1, Glt8d2, Gm5420, Gm94, Gm9871, Gnal, Gnat2, Gpatch1, Gpbp1, Gpcpd1, Gphn, Gripap1, Grm1, Grm5, Gstcd,
Gtf2a2, Gucy2c, H2az1, Hcn1, Hdhd2, Hectd1, Herpud1, Hlf, Hmgn2, Hnrnpa2b1, Hnrnpr, Hoxa10, Hoxd10, Hsf5, Hspa9, Htatsf1, Htr7, Hycc2, Ica1, Ide, Igf2, Il36a, Inhbb, Inhca, Insc,
Insr, Ints15, Ireb2, Itpripl2, Itsn1, Kat6b, Katna1, Kbtbd2, Kcna1, Kcnab1, Kcnj3, Kdm2b, Khdrbs1, Khdrbs3, Klhl20, Klhl29, Kmt2c, Kras, Krt5, Lamp3, Lcorl, Lmo4, Lpcat3, Lrp4, Lrrc1,
Lrrc56, Lrrc58, Lsm2, Lyzl4, Maf, Man1a, Map1lc3a, Map2, Mapk8, Mapk9, Mapre1, Mbnl2, Mbnl3, Med13l, Mef2a, Mims1, Mindy4, Mpdz, Mpzl1, Mtf1, Mxi1, Myh3, Myzap, Naa15, Nap1l5,
Nav1, Ncoa1, Ncoa2, Ndufa1, Nfib, Nfkbib, Nfyb, Ngdn, Nipsnap1, Nlrp4b, Nmb, Nova1, Npas3, Npat, Nr6a1, Ntrk2, Oas1h, Oaz1, Ogt, Olfml1, Onecut2, Orc4, Osbpl3, Otoa, Otud4,
Otud5, Pan3, Papolg, Parpbp, Patj, Patz1, Pcdh18, Pcnx1, Pdap1, Peli2, Pfdn5, Pgk1, Phf20l1, Phip, Phyhip, Pias2, Pigf, Pja2, Pkp1, Pla2g10, Pld2, Pls3, Pogk, Poldip2, Polr1d,
Polr2m, Ppp2r1a, Pramel25, Prickle3, Prkd1, Ptp4a1, Pttg1, Pwwp3b, Pxk, Qki, Rab1, Rab14, Rab3b, Rad23b, Rangrf, Rap2c, Rapgef1, Rapgef2, Rapgefl1, Rasgef1a, Rasl12, Rbm25, Rbm39, Rbm4, Rc3h2,
Rdx, Reln, Ret, Rfx5, Rfx7, Rhot1, Rmnd5a, Rnf11, Rnf214, Ros1, Rpl31, Rpp14, Rrad, Ryr2, Sacm1l, Samtor, Scamp1, Scn8a, Sdc4, Senp2, Sertad2, Setd7, Sf3a3, Sf3b5, Sfxn1,
Sgms1, Sh3glb1, Sh3pxd2a, Shc4, Slain2, Slc25a22, Slc30a5, Slc39a10, Slc60a2-ps1, Slc72a1, Slc7a8, Slco6c1, Slitrk6, Sltm, Smad4, Smad5, Smg7, Smim3, Sms, Snhg11, Snrpa1, Snx3, Socs1, Socs6, Sox21,
Sox8, Spag6, Spata9, Speer4a1, Speer4d, Spen, Spin1, Spmip11, Sprr2a1, Sprr2b, Sprr2f, Spry1, Sptlc3, Srek1, Srrm4, Srsf2, Ssr1, St3gal3, Stag2, Stmn2, Strbp, Sub1, Sulf1, Supt20, Susd6,
Syncrip, Syt1, Syt9, Tafa4, Tagln, Tanc2, Tceal3, Tceal6, Tcf4, Tead1, Tenm4, Tet3, Tia1, Tigd3, Timp2, Tm2d2, Tmed10, Tmem141, Tmem158, Tmem38b, Tmem62, Tmem91, Tmod1, Tnfaip8l3, Tnrc18,
Tnrc6b, Tnrc6c, Tox, Trak2, Trim39, Triqk, Trpc1, Trps1, Tsc22d2, Tshz3, Tspan12, Tstd2, Ttc14, Tulp4, Txlng, Uba3, Ube2d3, Ugp2, Ulk2, Usp32, Usp9x, Vcf1, Vegfd, Vps13a, Vwa3b,
Washc5, Wdr1, Wdr47, Xpo7, Yipf3, Ywhaz, Zbtb11, Zbtb14, Zbtb34, Zc3h13, Zfhx3, Zfp106, Zfp53, Zfp622, Zfp646, Zfp879, Zfp91, Zfp939
